# ZNF441 (zinc finger protein 441)

Organism: Homo sapiens
Source: ChEA3 tissue library, heart
Content: genes co-expressed with the factor in samples of this tissue

Co-expressed genes (300):
ZNF670-ZNF695 MARCHF1 TCAF2 DIS3 HAUS3 OR4A14P BCL2L15 HOXC10 XAGE5 MYL12AP1 RPL9P18 MORN3 TUBBP1 TMEM132E NAP1L6P WAS ACSL6 RP11-553P9.1 HEATR4 MYO3A ERO1B GRIP1 OMA1 WASHC2FP C18orf54
ZNF969P MTND6P4 SLC11A1 UEVLD CH17-472G23.2 ZNF274 FDXR THAP7 TRAPPC11 SLC4A4 SNRNP40 DTX2 PDCD10 STAT5A ENTR1 CCDC117 ZDHHC21 CRBN NLRX1 TCOF1 CMC2 ATXN1L PDAP1 KNG1 CHAF1A
COPS3 MAML1 FAAP20 DOCK4 KIF11 MTREX CHAC1 RNMT DENND3 SART3 SPOP TTBK2 ELP2 TASOR2 TUBGCP6 DPP9 SYMPK KCNJ2 RRM1 ITPR2 IAH1 RPA1 MTND5P10 RBM4 NCOA7
VPS53 PITRM1 RBM12B SOX4 H2AC11 UBFD1 DYM P2RY1 SETSIP YIPF3 RSU1 PROX1 CUL3 ZBTB37 RALGAPB ZNF136 TOR1AIP2 PM20D2 BAZ2B HAGH RALBP1 AHSA1 MIEF1 DHX15 DHFR
SBF2 GJC1 DMXL1 CD46 SAP18 TAF1D ZEB1 GPR176 C19orf25 HM13 IGF1R IRS4 RPP14 WASF2 MDN1 P3H1 WDR26 TMEM107 USP47 GSTK1 GNL3 PCSK5 SIK3 UBE2I LYZ
RBM3 TSLIG1 GNPTAB CAPZA2 C6orf62 NUSAP1 SF1 MRAS OSMR STIM1 IGHVII-30-43 MKI67 MCAM LETM1 CCT3 CINP RPL17 FLOT2 ADD3 NSD1 ERICH3 CNOT1 NOP56 PTPRJ HBA1
HINT3 MCM4 ACAT1 EIF4A1 SNHG32 KPNB1 MORF4L2 TSC22D1 CLU FANCG CTNNB1 RPS11 GABARAP UBAP2L CTC1 HUWE1 NRGN WDR74 CIRBP UQCRC2 CAP1 SCAND3 ZNF75A AC067940.1 RPL36
RP11-641C17.4 RABGGTB MTRNR2L6 HES7 RP11-432B6.1 RP3-428A13.1 AL133244.1 AIMP1P1 RP11-373N22.4 PRKAR1A RP11-491H9.3 ADCY9 RP11-549L6.2 RP11-439E19.6 TIMM9P1 RP11-673D15.7 AC006461.2 TEX55 RP11-851M3.1 RP11-65E10.1 RP11-299A16.1 SAMM50P1 OR7A19P ZNF680P1 PIGFP2
RPL39P26 RPL5P13 AC068724.1 RP11-311B14.1 RP11-491H9.4 RP11-263C24.3 NUDT19P4 RBM22P4 RP11-608O8.2 RP11-406H23.5 TMEM59 AC002542.2 MTND4P7 THUMPD3P1 RP1-261D10.1 RP11-22B10.3 RP11-744O11.2 RPS29P22 IL3 AC104058.1 RP11-26C10.1 RP3-453I5.2 PDSS1P1 OR52H1 RPL27A
NDUFB4P2 RP11-812D23.1 COX6CP17 NDUFB4P1 AC002429.4 RP11-132J14.3 CTD-2560C21.1 CIAO2AP1 CCDC7 RP11-351O1.4 EDDM3CP AC011406.2 AP004290.1 RP11-403E24.1 MRPS10P1 C3orf62 TAS2R50 RP11-712L6.8 RP11-693N9.1 RP11-972L6.2 AF224669.3 RP11-225N10.3 EFCAB13 RP1-3E10.2 RP11-841C19.1
CTB-51E13.1 RPS29P2 RPL21P32 AC007312.3 VRK2 RPL3 POLR2CP1 RP1-95L4.2 RP11-180P8.5 RP4-714D9.4 RP11-272L13.2 DPY19L1P2 TMPRSS11GP HAUS1P3 OR9A2 SLCO1B7 RP11-278C7.2 TAS2R63P RP11-347H15.3 PNPT1P1 MTATP6P22 LDHAL6EP CRYBG3 RP11-367O10.1 RP11-674I16.2
CCNL1 SAP18P1 CDK4P1 AC016909.2 LLNLF-18A12.1 RP11-810D13.1 RP1-134O19.3 RP11-274E6.1 CTD-3018O17.6 RP11-338O1.3 RP11-108A14.2 DUTP7 RP11-267N12.2 SOD2P1 SLC9C1 TAS2R7 RP11-51L5.5 C4BPAP2 AC000367.1 COX7CP1 YBX1P7 LLPHP2 KLRC1 FAM204BP AC159540.14
